Organism: Candida albicans SC5314
Source: Candida Genome Database phenotype annotations

Genes whose perturbation gives this phenotype (75):
- AGM1 (phosphoacetylglucosamine mutase): null, homozygous diploid, classical genetics PMID:29203491
- AHP1 (thioredoxin peroxidase): null, homozygous diploid, classical genetics PMID:27644984
- ARP8 (Arp8p): null, heterozygous diploid, competitive growth PMID:17604452
- ATG1 (serine/threonine protein kinase): null, homozygous diploid, classical genetics PMID:39722442
- ATG13: null, homozygous diploid, classical genetics PMID:36476055
- ATG9 (autophagy protein): null, homozygous diploid, classical genetics PMID:39722442
- BUB2 (Bub2p): null, heterozygous diploid, competitive growth PMID:17604452
- CAALFM_C106820WA (uncharacterized protein): null, homozygous diploid, systematic mutation set PMID:22581526
- CAALFM_C200770WA (uncharacterized protein): null, heterozygous diploid, competitive growth PMID:17604452
- CAALFM_C208100WA (uncharacterized protein): overexpression, homozygous diploid, classical genetics PMID:23620174
- CAALFM_C603330CA (uncharacterized protein): null, heterozygous diploid, competitive growth PMID:17604452
- CAALFM_CR00130CA (uncharacterized protein): null, heterozygous diploid, competitive growth PMID:17604452
- CAALFM_CR02800CA (uncharacterized protein): null, heterozygous diploid, competitive growth PMID:17604452
- CAR2 (ornithine-oxo-acid transaminase): null, heterozygous diploid, competitive growth PMID:17604452
- CCN1 (Ccn1p): null, heterozygous diploid, competitive growth PMID:17604452
- CEK1 (mitogen-activated serine/threonine-protein kinase): null, heterozygous diploid, competitive growth PMID:17604452
- CLB2 (B-type cyclin): null, heterozygous diploid, competitive growth PMID:17604452
- CLN3 (cyclin): null, heterozygous diploid, competitive growth PMID:17604452
- CTA1 (Cta1p): null, heterozygous diploid, competitive growth PMID:17604452
- CYR1 (adenylate cyclase): null, homozygous diploid, classical genetics, drug sensitivity of the mutant is enhanced by MDL-12330A and partially rescued by cAMP PMID:14506030
- EFG1 (KilA-N domain-containing central transcriptional regulator EFG1): null, homozygous diploid, classical genetics PMID:20491944
- END3 (End3p): null, homozygous diploid, classical genetics PMID:35234488
- ENO1 (phosphopyruvate hydratase): null, homozygous diploid, classical genetics PMID:23812815
- ENT2: null, homozygous diploid, classical genetics PMID:34585966
- ERG1 (squalene monooxygenase): repressible, heterozygous diploid, classical genetics PMID:16246085
- ERG3 (C-5 sterol desaturase): null, homozygous diploid, classical genetics, slight decrease PMID:12878497
- FEN1 (fatty acid elongase): null, homozygous diploid, classical genetics PMID:24395234
- FEN12 (fatty acid elongase): null, homozygous diploid, classical genetics PMID:24395234
- FMO1 (Fmo1p): null, heterozygous diploid, competitive growth PMID:17604452
- FMP45 (Fmp45p): null, heterozygous diploid, competitive growth PMID:17604452
- FZO1 (mitofusin): null, homozygous diploid, classical genetics PMID:23979757
- GSC1 (1,3-beta-glucan synthase): unspecified, unknown ploidy, classical genetics PMID:15793151
- HGT7 (Hgt7p): null, heterozygous diploid, competitive growth PMID:17604452
- HOG1 (mitogen-activated protein kinase): null, homozygous diploid, classical genetics PMID:31756382
- HOS1 (histone deacetylase): null, homozygous diploid, classical genetics PMID:40112660
- HST3 (NAD-dependent histone deacetylase): repressible, heterozygous diploid, classical genetics, repressing conditions (+doxycycline) PMID:36068709
- IME2 (protein kinase): null, heterozygous diploid, competitive growth PMID:17604452
- IRE1 (bifunctional endoribonuclease/protein kinase): reduction of function, heterozygous diploid, classical genetics PMID:33403715
- KRE30 (ATP-binding cassette family ATPase): null, heterozygous diploid, competitive growth PMID:17604452
- KSP1 (putative serine/threonine protein kinase): null, heterozygous diploid, competitive growth PMID:17604452
- LAF1: null, heterozygous diploid, competitive growth PMID:17604452
- LAP4 (Lap4p): null, heterozygous diploid, competitive growth PMID:17604452
- LEM3 (Lem3p): null, homozygous diploid, classical genetics PMID:41914745
- MET1 (uroporphyrinogen-III C-methyltransferase): null, heterozygous diploid, competitive growth PMID:17604452
- MET16 (phosphoadenylyl-sulfate reductase (thioredoxin)): null, heterozygous diploid, competitive growth PMID:17604452
- MNN23 (Mnn23p): null, heterozygous diploid, competitive growth PMID:17604452
- MNR2 (putative Mg(2+) transporter): null, homozygous diploid, classical genetics PMID:29203491
- NAG4 (Nag4p): null, heterozygous diploid, competitive growth PMID:17604452
- OPT1 (oligopeptide transporter): null, heterozygous diploid, competitive growth PMID:17604452
- PDE2 (3',5'-cyclic-nucleotide phosphodiesterase): null, homozygous diploid, classical genetics PMID:15789349
- PDK2 (protein kinase): null, heterozygous diploid, competitive growth PMID:17604452
- PDS5 (Pds5p): null, homozygous diploid, classical genetics PMID:29203491
- PEX8 (Pex8p): null, homozygous diploid, classical genetics PMID:41874383; overexpression, homozygous diploid, classical genetics PMID:41874383
- PGA23 (Pga23p): null, heterozygous diploid, competitive growth PMID:17604452
- PPZ1 (salt homeostasis regulator): null, homozygous diploid, classical genetics PMID:39709149
- RPN8 (proteasome regulatory particle lid subunit): null, heterozygous diploid, competitive growth PMID:17604452
- RPO21 (DNA-directed RNA polymerase II subunit RPB1): null, homozygous diploid, classical genetics PMID:29203491
- SEN2 (tRNA splicing endonuclease subunit): null, heterozygous diploid, competitive growth PMID:17604452
- SNF5 (Snf5p): null, homozygous diploid, classical genetics, sensitive specifically under hypoxia PMID:38760885
- SOD2 (superoxide dismutase): null, homozygous diploid, classical genetics PMID:37522316
- SOD3 (Sod3p): null, homozygous diploid, classical genetics PMID:32817456
- SPE1 (ornithine decarboxylase): null, homozygous diploid, classical genetics PMID:23672250
- SPT20 (Spt20p): null, homozygous diploid, classical genetics PMID:24732310
- SPT7 (SAGA histone acetyltransferase complex subunit): null, heterozygous diploid, competitive growth PMID:17604452
- SWI1 (Swi1p): null, heterozygous diploid, competitive growth PMID:17604452
- TAF19 (Taf19p): null, heterozygous diploid, competitive growth PMID:17604452
- TAF60 (Taf60p): null, heterozygous diploid, competitive growth PMID:17604452
- TOP2 (DNA topoisomerase 2): overexpression, aneuploid, classical genetics PMID:20223895
- TPS1 (alpha,alpha-trehalose-phosphate synthase (UDP-forming) TPS1): null, homozygous diploid, classical genetics, null mutant show a high degree of cell killing upon exposure to increasing amounts of amphotericin B PMID:21570449
- TRA1 (histone acetyltransferase): reduction of function, homozygous diploid, classical genetics PMID:37889998
- VMA10 (H(+)-transporting V1 sector ATPase subunit G): null, homozygous diploid, classical genetics PMID:31542189
- VMA4 (H(+)-transporting V1 sector ATPase subunit E): null, homozygous diploid, classical genetics PMID:31542189
- WOR4 (Wor4p): null, homozygous diploid, systematic mutation set PMID:22581526
- YAK1 (serine/threonine protein kinase): null, homozygous diploid, classical genetics PMID:29203491
- ZCF35 (Zcf35p): null, homozygous diploid, systematic mutation set PMID:22581526

Phenotype: resistance to chemicals: decreased (amphotericin B)
Parent terms: is a resistance to chemicals: decreased
